# GAIT complex

Organism: Bos taurus
Source: Gene Ontology annotations
Aspect: cellular component
Evidence codes: IEA electronic annotation; ISS sequence or structural similarity

A protein complex which mediates interferon-gamma-induced transcript-selective translation inhibition in inflammation processes. The complex binds to stem loop-containing GAIT elements in the 3'-UTR of diverse inflammatory mRNAs and suppresses their translation by blocking the recruitment of the 43S ribosomal complex to m7G cap-bound eIF4G. In humans it includes RPL13A, EPRS, SYNCRIP and GAPDH; mouse complexes lack SYNCRIP.

Genes annotated directly (4):
- RPL13A (ribosomal protein L13a): part of, ISS; IEA
- SYNCRIP (synaptotagmin binding cytoplasmic RNA interacting protein): part of, IEA
- GAPDH (glyceraldehyde-3-phosphate dehydrogenase): part of, ISS; IEA
- EPRS1 (glutamyl-prolyl-tRNA synthetase 1): part of, IEA

Identifier: GO:0097452
Synonyms: gamma interferon-activated inhibitor of translation complex; IFN-gamma-activated inhibitor of translation complex
Parent terms: is a protein-containing complex
